Coenzyme Q cytochrome c reductase deficiency of
Homo sapiens, Enrichr library Rare Diseases GeneRIF ARCHS4 Predictions

Set type: genes associated with a disease
Resource: https://www.ncbi.nlm.nih.gov/gene/about-generif

Genes (200):
ANAPC11, APRT, ARL2, ATP5F1C, ATP5F1E, ATP5IF1, ATP5MC1, ATP5MC2, ATP5MF, ATP5MG, ATP5MJ, ATP5MK, ATP5PB, ATP5PD, ATP5PF, ATP5PO, AURKAIP1, BANF1, BOLA2, BOLA2B, C11orf98, C19orf53, CENPW, CHCHD1, CIAO2A,
CIAO2B, CISD1, COA3, COA4, COA6, COPS9, COX14, COX16, COX17, COX4I1, COX5A, COX5B, COX6A1, COX6B1, COX7A2, COX7B, COX7C, COX8A, COXFA4, CUTA, DAD1, DMAC1, DNAJC19, DPM3, EEF1E1,
EIF3K, ELOB, ELOC, EMC4, GTF3C6, HDDC2, HIGD2A, HINT1, KRTCAP2, LAMTOR2, LAMTOR4, LSM2, LSM3, LSM7, MDH2, MICOS10, MIF, MRPL11, MRPL13, MRPL14, MRPL20, MRPL21, MRPL27, MRPL33, MRPL34,
MRPL36, MRPL40, MRPL51, MRPL52, MRPL53, MRPL57, MRPS15, MRPS17, MRPS18C, MRPS24, MRPS28, MRPS7, NDUFA1, NDUFA11, NDUFA12, NDUFA13, NDUFA2, NDUFA6, NDUFA7, NDUFA8, NDUFAB1, NDUFAF2, NDUFB1, NDUFB10, NDUFB11,
NDUFB2, NDUFB3, NDUFB4, NDUFB6, NDUFB8, NDUFB9, NDUFC1, NDUFC2, NDUFC2-KCTD14, NDUFS5, NDUFS6, NDUFS8, NDUFV2, NHP2, NME1, NOP10, NUDT1, PAM16, PARK7, PDCD5, PET100, PFDN2, PHB1, PHPT1, PIN4,
POLR2F, POLR2G, POLR2I, POLR2L, POLR3K, POMP, PSMA4, PSMA7, PSMB1, PSMB2, PSMB6, PSMB7, RBIS, RBX1, RNF181, ROMO1, RPA3, RPL26L1, RPL35, RPL35A, RPL36, RPL36A, RPL36AL, RPS13, RPS14,
RPS15, RPS19, RPS26, SEC61B, SELENOH, SEM1, SERF2, SF3B5, SF3B6, SIVA1, SLIRP, SNRNP25, SNRPA1, SNRPC, SNRPD1, SNRPD2, SNRPD3, SNRPF, SNRPG, SNU13, SOD1, SPCS1, SSBP1, STRA13, TIMM10,
TIMM13, TIMM8B, TMA7, TMEM147, TMEM14B, TMEM258, TOMM22, TOMM5, TOMM6, TOMM7, TPRKB, TRAPPC2L, TRMT112, TXN, TXNDC17, UBL5, UQCC2, UQCC3, UQCC5, UQCR10, UQCR11, UQCRFS1, UQCRH, UQCRQ, WDR83OS
